# HEYL (hes related family bHLH transcription factor with YRPW motif like)

Organism: Homo sapiens
Source: DoRothEA, low-confidence levels D and E
Confidence scale: A (highest, curated) to E (lowest, predicted from motifs or co-expression)

Confidence E, negative mode of regulation (1):
- AR (androgen receptor)

Confidence E, positive mode of regulation (426):
A2M, ABL1, ACKR3, ACOT9, ACTA2, ACTN4, ACVRL1, ADAMTS1, ADAMTS15, ADAMTS2, ADAMTS4, ADAMTS9, ADAMTSL2, ADARB1, ADCY3, ADCY5, ADGRA2, ADRA1B, ADRA2A, ADRA2C, AEBP1, AFAP1, AIF1L, AKAP12, AMIGO2,
ANGPT4, ANGPTL2, ANO1, ANTXR1, ANXA5, AOC3, APBB2, APOLD1, ARHGEF15, ARHGEF17, ARHGEF40, ASAP2, ATP10A, ATP8B2, AXL, BCAM, BGN, BMP6, BRSK2, BTBD19, C11orf96, C1QTNF1, C1S, C3orf70, CACNA1A,
CACNA1C, CALD1, CALHM2, CAMK1, CAP1, CASKIN2, CASQ2, CAVIN1, CAVIN3, CCDC3, CCN1, CCN2, CCN3, CCN4, CD248, CD93, CDC42EP2, CDH11, CDH5, CDR2L, CHST3, CHSY1, CLIP3, CMKLR1, CNN1,
CNOT12, COL16A1, COL18A1, COL1A2, COL3A1, COL4A1, COL4A2, COL5A1, COL5A2, COL5A3, COL6A1, COL6A2, COL6A3, CORO2B, CRIP2, CRISPLD2, CRLF1, CSDC2, CSPG4, CSRP1, CSRP2, CX3CL1, CYB5R3, CYTH3, DBN1,
DCUN1D3, DENND2A, DGKG, DKK3, DNAJB5, DPYSL3, DSEL, DYSF, EBF1, EBF2, ECE1, EDNRB, EFHD1, EFS, EGFLAM, EHD2, ELN, EMILIN1, EML1, EMP1, ENC1, ENG, ENPEP, ENPP4, EPAS1,
EPHA3, ERG, ESAM, F3, FADS3, FAM107A, FAM163B, FBLIM1, FBLN1, FBLN2, FBLN5, FBN1, FGD5, FGF18, FGFR1, FHL1, FHL5, FKBP10, FLNA, FMNL3, FMOD, FN1, FOXC1, FOXC2, FOXF1,
FOXS1, FSTL1, FSTL3, FZD10, GAS7, GATA2, GATA6, GDF10, GFPT2, GGT5, GJA4, GJA5, GLIPR2, GLIS2, GMPR, GNAI2, GPC1, GPC3, GPR161, GPR176, GPR20, GPR4, GPRC5C, GPX3, GSN,
GUCY1A1, GUCY1B1, HES4, HEY2, HIC1, HR, HSD11B1, HYAL2, ID3, ID4, IGFBP5, IGFBP6, IGFBP7, INMT, INPP5A, IRAG1, ITGA11, ITGA3, ITGA8, ITGA9, ITGBL1, ITIH3, ITIH5, ITM2C, JAG1,
JPH2, KCNAB1, KCNE4, KCNIP1, KCNK3, KCNMB1, KCTD10, KCTD15, KIRREL1, KLF13, KLF9, KLHL26, LAMA2, LAMA4, LAMC1, LAMC3, LATS2, LBH, LGR6, LIMS2, LINGO1, LMCD1, LMOD1, LOXL1, LOXL3,
LPAR1, LRRC10B, LRRC32, LRRC71, LTBP1, LZTS1, MAGEH1, MAMDC2, MAMLD1, MAP1B, MAP2, MARVELD1, MCAM, MEDAG, MEF2D, MEIS3, MFAP5, MFGE8, MGP, MICAL2, MLLT11, MMP14, MMP19, MMP2, MMRN1,
MMRN2, MN1, MRC2, MRGPRF, MSRB3, MSX1, MYADM, MYL6, MYL9, MYO1C, MYO7B, NAP1L3, NCALD, NCS1, NES, NEURL1B, NEXN, NGF, NGFR, NID1, NOTCH3, NPNT, NR4A3, NRGN, NRSN2,
NT5DC2, NTRK2, NTRK3, NXPE3, OR51E2, OSBPL5, PALLD, PALMD, PAMR1, PARM1, PARVA, PDE3A, PDGFA, PDGFRB, PDLIM3, PDLIM4, PDLIM7, PEAR1, PGF, PHLDB1, PITPNC1, PKDCC, PLAC9, PLEKHG2, PLEKHO2,
PLN, PLPP1, PLXNA2, PLXNB3, PLXND1, PMEPA1, PMP22, PNMA1, PODXL, POLR1D, PPP1R14A, PRAF2, PRDM16, PRELP, PREX2, PROCR, PRSS23, PTGIR, PTP4A3, PTPN9, PTPRB, PXDC1, PXDN, RARA, RASD1,
RASIP1, RASL12, RASSF2, RBM24, RBPMS2, REM1, RHBDF1, RHOB, RHOC, RIPOR1, RNF152, RTL8C, S1PR1, S1PR2, S1PR3, SCN7A, SDC3, SEC24D, SELENON, SEPTIN11, SEPTIN8, SERPINE1, SERPINF1, SGCA, SH2B3,
SH3BP4, SH3BP5, SH3PXD2B, SHISA3, SKI, SLC45A1, SLC6A17, SLC6A6, SLC7A2, SLCO2A1, SLIT3, SLITRK2, SMAD6, SMIM3, SNAI1, SNCG, SOD3, SORT1, SPARC, SPARCL1, SPEG, SPON1, SPRY4, SRF, SRGN,
SRL, SRPX, SRPX2, SSTR2, SUSD2, SUSD5, SYDE1, SYNC, SYNPO, SYPL2, SYT11, TACC1, TAGLN, TAGLN2, TAMALIN, TBC1D1, TBC1D2B, TBX2, TBXA2R, TEAD4, TGFB1I1, TGFB2, TGFBI, TGM2, THBD,
TIMP3, TIMP4, TINAGL1, TM6SF1, TMEM119, TMEM88, TP53I11, TPM1, TPM2, TPM4, TRABD2B, TRAM2, TREH, TSHZ3, TSKU, TSPAN18, UNC5B, UNC5C, USP2, VASN, VASP, VIM, WFDC1, ZNF331, ZNF423,
ZYX
